WP_EXTRAFOLLICULAR_AND_FOLLICULAR_B_CELL_ACTIVATION_BY_SARS_COV_2
Homo sapiens, MSigDB 2026.2.Hs, WikiPathways

Extrafollicular and follicular B cell activation by SARS CoV 2

Exact source: WP5218

Members (75):
- AICDA (activation induced cytidine deaminase)
- BACH2 (BACH transcriptional regulator 2)
- BCL6 (BCL6 transcription repressor)
- BCR (BCR activator of RhoGEF and GTPase)
- BLNK (B cell linker)
- BTLA (B and T lymphocyte associated)
- C3 (complement C3)
- C4A (complement C4A (Chido/Rodgers blood group))
- CCL19 (C-C motif chemokine ligand 19)
- CCL21 (C-C motif chemokine ligand 21)
- CCR7 (C-C motif chemokine receptor 7)
- CD19 (CD19 molecule)
- CD1D (CD1d molecule)
- CD22 (CD22 molecule)
- CD40 (CD40 molecule)
- CD40LG (CD40 ligand)
- CD69 (CD69 molecule)
- CD79A (CD79a molecule)
- CD80 (CD80 molecule)
- CD82 (CD82 molecule)
- CR1 (complement C3b/C4b receptor 1 (Knops blood group))
- CR2 (complement C3d receptor 2)
- CRP (C-reactive protein)
- CXCL12 (C-X-C motif chemokine ligand 12)
- CXCL13 (C-X-C motif chemokine ligand 13)
- CXCR4 (C-X-C motif chemokine receptor 4)
- CXCR5 (C-X-C motif chemokine receptor 5)
- EBI3 (Epstein-Barr virus induced 3)
- ENSG00000277117
- ETS1 (ETS proto-oncogene 1, transcription factor)
- FCRL5 (Fc receptor like 5)
- FOXO1 (forkhead box O1)
- GPR183 (G protein-coupled receptor 183)
- HSPA8 (heat shock protein family A (Hsp70) member 8)
- ICOS (inducible T cell costimulator)
- ICOSLG (inducible T cell costimulator ligand)
- IFIT2 (interferon induced protein with tetratricopeptide repeats 2)
- IFITM1 (interferon induced transmembrane protein 1)
- IFNAR2 (interferon alpha and beta receptor subunit 2)
- IFNG (interferon gamma)
- IFNG-AS1 (IFNG regulatory antisense RNA 1)
- IL10 (interleukin 10)
- IL12A (interleukin 12A)
- IL2 (interleukin 2)
- IL21 (interleukin 21)
- IL4 (interleukin 4)
- IL6 (interleukin 6)
- IRF4 (interferon regulatory factor 4)
- IRF8 (interferon regulatory factor 8)
- ISG15 (ISG15 ubiquitin like modifier)
- ITGAX (integrin subunit alpha X)
- ITGB2 (integrin subunit beta 2)
- MAF (MAF bZIP transcription factor)
- MFGE8 (milk fat globule EGF and factor V/VIII domain containing)
- MS4A1 (membrane spanning 4-domains A1)
- NEAT1 (nuclear paraspeckle assembly transcript 1)
- PAX5 (paired box 5)
- PDCD1 (programmed cell death 1)
- PRDM1 (PR/SET domain 1)
- PTCRA (pre T cell antigen receptor alpha)
- PTPRC (protein tyrosine phosphatase receptor type C)
- SELL (selectin L)
- SH2D1A (SH2 domain containing 1A)
- SLAMF7 (SLAM family member 7)
- STAT5A (signal transducer and activator of transcription 5A)
- SYK (spleen associated tyrosine kinase)
- TBX21 (T-box transcription factor 21)
- TLR4 (toll like receptor 4)
- TLR7 (toll like receptor 7)
- TMSB10 (thymosin beta 10)
- TNF (tumor necrosis factor)
- TNFSF13 (TNF superfamily member 13)
- TNFSF13B (TNF superfamily member 13b)
- XBP1 (X-box binding protein 1)
- ZEB2 (zinc finger E-box binding homeobox 2)
